microRNA set: GGUUUUC
Species: Gallus gallus
Database: miEAA, miRBase Seed family mature

microRNAs (1):
gga-miR-1798-3p
